Organism: Homo sapiens
Source: Enrichr library Elsevier Pathway Collection
Set type: genes taking part in a curated pathway
Resource: http://www.transgene.ru/disease-pathways/

Genes (18):
CRK, PAK1, ARRB2, ELMO1, BCAR1, DOCK1, ERVW-1, SRC, CD4, PTK2B, AKT1, RAC1, CXCR4, PTK2, PDPK1, LYN, CCR5, PXN

Gene set: Macrophage Survival through CCR5 and CXCR4 Mediated Signaling
